# TBX10 (T-box transcription factor 10)

Organism: Homo sapiens
Source: ChEA3 tissue library, fibroblast
Content: genes co-expressed with the factor in samples of this tissue

Co-expressed genes (300):
MCRIP2P1, CCDC88C, DENND1C, IGSF21, AIF1L, SALL2, N4BP3, VRTN, CECR2, CBX2, KIF21B, SALL4, KDF1, ENTREP1, SEPHS1, HCN4, BEND4, LIN28A, KCNQ2, PCDH1, SLC7A3, EPHA1, PHC1, HTR3A, ADD2,
PHC1P1, KCNK5, F11R, IGF2BP1, MYCN, CUX2, GPRIN2, CACNG5, NKAIN1, CRIPTO, TRIM71, UNC13A, CLDN6, VANGL2, CXADR, HSD11B2, CAMKV, PLA2G3, LCK, P2RY1, CD24, CHST4, ACVR2B, SINHCAF, RCOR2,
AP1M2, RIMS4, CBLC, RP11-554D14.2, TMEM125, RCC2, TUBB2B, PHF21B, GALNT8, IGSF9B, GABRB3, FGFBP3, GRID2, ARID3B, PRSS45P, CGNL1, PIM2, GLDC, SPINT1, SYT6, LIN28B, CACNA1B, LARGE2, NECTIN1, LRRN1,
JARID2, KLKB1, MAL2, WNK2, NBEAL2, TENT5B, GRIK5, ESRP1, TMEM151B, PDZD4, USP44, SMPDL3B, SORL1, PRSS8, GALNT17, ZNF423, COBL, MAP7, FGFR2, PROKR1, CRIP3, CNMD, CLDN7, MEX3A, ANOS1,
EPHX3, ZFP42, IQGAP2, PNMA3, UGT3A2, KLHDC7A, TUNAR, SNRPN, PROM1, CELSR3, TTC9, SBK1, C13orf42, RAB11FIP4, STK26, ANO9, CACNA2D2, SEMA6A, JPH3, BNIP3P9, IGDCC3, DSG2, NXF2, JADE1, RIMS3,
PALM3, FHIP1A, TDRP, SPTBN2, HTR7, FAM169A, DUSP16, PRSS50, MSX2P1, PRKCQ, JPH1, CGN, MFSD6L, CALB1, NLGN4X, GRB7, LINGO1, CDH3, TAFA4, PALD1, PPP1R16B, ZDHHC22, CHD7, GABRQ, LSR,
TC2N, HMGB3, WSCD1, NLN, ZSCAN10, ZIC2, PTPRZ1, FGFR4, YBX2, CACNA1H, RP11-554D14.4, DGKK, KIRREL2, ADGRV1, FZD3, RBM47, ENTREP2, KDR, TCP11X1, SOX13, PLEKHG4B, GCNT2, NALF2, COL26A1, ADRA2B,
CRYBG2, TRIM24, POLR3G, ALPL, ADCY2, GABRA5, CRYGEP, FABP6, PODXL, TET1, WNK3, AASS, SEMA4D, KLHL4, KDM1A, SLC16A1, IGLON5, PRSS46P, ARFGEF3, ACTN3, VASH2, RNF44, CYP2S1, ADCY5, GAL3ST3,
PRKCG, FXYD6, PCDHA11, AQP4, EPB41L4B, CDK18, NMRK2, VWDE, PROKR2, LHFPL4, NLRP2, IGF2BP3, CDH1, XKR7, SMARCC1, MAP3K9, L1TD1, GDPD2, IL17RD, PAIP2B, AKAP1, RAB17, ZMYM3, PCDHA12, FNBP1L,
LRRC61, ERBB2, RP5-862P8.2, GPC4, MDN1, ADGRG5, AFDN, STRBP, CRMP1, IGSF9, EPCAM, DNMT3B, NELL2, LRATD2, KLHL23, RP11-547M24.1, NUDT10, KIF26A, KDM6A, ZIC3, CARD11, PAWR, FRAS1, HTR1A, CORO2A,
RBPMS2, RPS6KA1, SLC29A2, HOOK1, RP11-364B14.3, RAB25, NR6A1, FHDC1, TNFRSF8, CRABP1, MEGF10, AC018641.7, OR7E136P, FAM131B, SLC29A1, HAS3, ARHGAP4, FBN3, LPCAT1, PDE7A, CCNJL, SYT3, SLC7A8, FBP2, SIT1,
ADGRL1, OPTC, SCG3, BCL9, GRPR, OTX2, HMGCR, TRAF4, CARMIL2, ESRP2, LLGL2, MAGEA9, ST14, UGT8, ROR1, TCF15, TEX15, ST6GAL1, RP11-544M22.13, NIPSNAP1, COL9A3, TDRD5, NUP210, CDX4, HIC2
